Set: mir584
Organism: Homo sapiens
Source: Harmonizome dataset GeneRIF Biological Term Annotations
Set type: biological term
Association: gene-biological term associations from literature-supported statements describing functions of genes
Measurement: association by literature curation
microRNA 584. microRNAs (miRNAs) are short (20-24 nt) non-coding RNAs that are involved in post-transcriptional regulation of gene expression in multicellular organisms by affecting both the stability and translation of mRNAs. miRNAs are transcribed by RNA polymerase II as part of capped and polyadenylated primary transcripts (pri-miRNAs) that can be either protein-coding or non-coding. The primary transcript is cleaved by the Drosha ribonuclease III enzyme to produce an approximately 70-nt stem-loop precursor miRNA (pre-miRNA), which is further cleaved by the cytoplasmic Dicer ribonuclease to generate the mature miRNA and antisense miRNA star (miRNA*) products. The mature miRNA is incorporated into a RNA-induced silencing complex (RISC), which recognizes target mRNAs through imperfect base pairing with the miRNA and most commonly results in translational inhibition or destabilization of the target mRNA. The RefSeq represents the predicted microRNA stem-loop. [provided by RefSeq, Sep 2009] (NCBI Entrez Gene Database, 693169)

Genes (7):
- AGT (angiotensinogen)
- ITLN1 (intelectin 1)
- MIR31 (microRNA 31)
- MIR584 (microRNA 584)
- PHACTR1 (phosphatase and actin regulator 1)
- ROCK1 (Rho associated coiled-coil containing protein kinase 1)
- TGFB1 (transforming growth factor beta 1)
